# interchromatin granule

Organism: Gallus gallus
Source: Gene Ontology annotations
Aspect: cellular component
Evidence codes: IEA electronic annotation; ISS sequence or structural similarity

A class of nuclear body measuring 20-25 nm in diameter and distributed throughout the interchromatin space, linked together by thin fibrils. They are believed to be storage centers for various snRNAs, snRNPs, serine/arginine-rich proteins and RNA polymerase II. A typical mammalian cell contains 25-50 clusters of interchromatin granules. Interchromatin granule clusters do not contain the heterogeneous nuclear RNA-binding proteins (hnRNPs).

Genes annotated directly (2):
- CPSF6 (cleavage and polyadenylation specific factor 6): located in, ISS
- SMC6 (structural maintenance of chromosomes 6): located in, IEA

Identifier: GO:0035061
Synonyms: ICG
Parent terms: is a nuclear body
